GO term: phosphatidylethanolamine N-methyltransferase activity
Species: Gallus gallus
Database: Gene Ontology annotations
Description: Catalysis of the reaction: S-adenosyl-L-methionine + phosphatidylethanolamine = S-adenosyl-L-homocysteine + H+ + phosphatidyl-N-methylethanolamine.
Identifier: GO:0004608
Parent terms: is a N-methyltransferase activity; is a S-adenosylmethionine-dependent methyltransferase activity
Aspect: molecular function
Evidence codes: IEA electronic annotation

Genes annotated directly (1):
- PEMT (phosphatidylethanolamine N-methyltransferase): enables, IEA
